Gene list: Classic Kaposi sarcoma
Species: Homo sapiens
Database: Enrichr library Rare Diseases AutoRIF Gene Lists
Set type: genes associated with a disease
Resource: https://amp.pharm.mssm.edu/geneshot/

Genes (101):
- GCA (grancalcin)
- IL1B (interleukin 1 beta)
- PIP (prolactin induced protein)
- MSC (musculin)
- MAGT1 (magnesium transporter 1)
- IL13 (interleukin 13)
- CCR1 (C-C motif chemokine receptor 1)
- PDGFRA (platelet derived growth factor receptor alpha)
- CCL2 (C-C motif chemokine ligand 2)
- HLA-DRB1 (major histocompatibility complex, class II, DR beta 1)
- CD34 (CD34 molecule)
- C6 (complement C6)
- CD14 (CD14 molecule)
- SCO2 (synthesis of cytochrome C oxidase 2)
- OSM (oncostatin M)
- KCP (kielin cysteine rich BMP regulator)
- HP (haptoglobin)
- HLA-C (major histocompatibility complex, class I, C)
- RAN (RAN, member RAS oncogene family)
- TAT (tyrosine aminotransferase)
- IL6 (interleukin 6)
- F5 (coagulation factor V)
- CDKN1A (cyclin dependent kinase inhibitor 1A)
- C7 (complement C7)
- PTGS2 (prostaglandin-endoperoxide synthase 2)
- POLK (DNA polymerase kappa)
- MARS1 (methionyl-tRNA synthetase 1)
- POR (cytochrome p450 oxidoreductase)
- IL10 (interleukin 10)
- HLA-A (major histocompatibility complex, class I, A)
- BID (BH3 interacting domain death agonist)
- CDKN2A (cyclin dependent kinase inhibitor 2A)
- MX1 (MX dynamin like GTPase 1)
- MIP (major intrinsic protein of lens fiber)
- CD79A (CD79a molecule)
- FES (FES proto-oncogene, tyrosine kinase)
- BCL2L1 (BCL2 like 1)
- GAN (gigaxonin)
- CD36 (CD36 molecule (CD36 blood group))
- TNF (tumor necrosis factor)
- CXCR3 (C-X-C motif chemokine receptor 3)
- VWF (von Willebrand factor)
- CCND1 (cyclin D1)
- PAM (peptidylglycine alpha-amidating monooxygenase)
- CLEC4C (C-type lectin domain family 4 member C)
- RIOX2 (ribosomal oxygenase 2)
- C5 (complement C5)
- FGF2 (fibroblast growth factor 2)
- C3 (complement C3)
- CCL3 (C-C motif chemokine ligand 3)
- LPP (LIM domain containing preferred translocation partner in lipoma)
- CXCL12 (C-X-C motif chemokine ligand 12)
- PALM (paralemmin)
- MLANA (melan-A)
- FAS (Fas cell surface death receptor)
- ICAM1 (intercellular adhesion molecule 1)
- STAT4 (signal transducer and activator of transcription 4)
- CD7 (CD7 molecule)
- NODAL (nodal growth differentiation factor)
- CFLAR (CASP8 and FADD like apoptosis regulator)
- ITCH (itchy E3 ubiquitin protein ligase)
- EGF (epidermal growth factor)
- PDPN (podoplanin)
- CXCR4 (C-X-C motif chemokine receptor 4)
- NOTCH1 (notch receptor 1)
- TRIO (trio Rho guanine nucleotide exchange factor)
- FCGR3A (Fc gamma receptor IIIa)
- KRAS (KRas proto-oncogene, GTPase)
- C2 (complement C2)
- CX3CR1 (C-X3-C motif chemokine receptor 1)
- VCP (valosin containing protein)
- IL1A (interleukin 1 alpha)
- IL12A (interleukin 12A)
- POLE (DNA polymerase epsilon, catalytic subunit)
- KIT (KIT proto-oncogene, receptor tyrosine kinase)
- CD2 (CD2 molecule)
- MDM2 (MDM2 proto-oncogene)
- IL4 (interleukin 4)
- HLA-DQB1 (major histocompatibility complex, class II, DQ beta 1)
- MKI67 (marker of proliferation Ki-67)
- REN (renin)
- CXCL10 (C-X-C motif chemokine ligand 10)
- KIR3DS1 (killer cell immunoglobulin like receptor, three Ig domains and short cytoplasmic tail 1)
- MTOR (mechanistic target of rapamycin kinase)
- CCR2 (C-C motif chemokine receptor 2)
- FASLG (Fas ligand)
- MARCO (macrophage receptor with collagenous structure)
- HLA-DRA (major histocompatibility complex, class II, DR alpha)
- MAL (mal, T cell differentiation protein (MAL blood group))
- EDNRB (endothelin receptor type B)
- TNFRSF4 (TNF receptor superfamily member 4)
- TP53 (tumor protein p53)
- PDC (phosducin)
- HLA-B (major histocompatibility complex, class I, B)
- HLA-DQA1 (major histocompatibility complex, class II, DQ alpha 1)
- CD4 (CD4 molecule)
- CD19 (CD19 molecule)
- CD68 (CD68 molecule)
- CCR5 (C-C motif chemokine receptor 5)
- STIM1 (stromal interaction molecule 1)
- IFNGR1 (interferon gamma receptor 1)
